# protein K6-linked ubiquitination

Organism: Xenopus tropicalis
Source: Gene Ontology annotations
Aspect: biological process
Evidence codes: IBA biological aspect of ancestor

A protein ubiquitination process in which a polymer of ubiquitin, formed by linkages between lysine residues at position 6 of the ubiquitin monomers, is added to a protein. K6-linked ubiquitination is involved in DNA repair.

Genes annotated directly (1):
- bard1 (BRCA1 associated RING domain 1): involved in, IBA

Identifier: GO:0085020
Synonyms: protein K6-linked polyubiquitination
Parent terms: is a protein polyubiquitination
